Gene set: 19096012-TableS2
Species: Homo sapiens
Database: Harmonizome dataset GeneSigDB Published Gene Signatures
Study: PMID:19096012
Link: http://genesigdb.org/genesigdb/signaturedetail.jsp?signatureId=19096012-TableS2
Set type: PubMedID
Association: gene-PubMedID associations by PubMedID of publication reporting gene signature
Measurement: association by data aggregation

Genes (450):
AGRN, LSM5, LAMA4, SP100, ZCCHC24, POGLUT1, TNFAIP8, IFT25, WASHC5, LYRM1, TMEM126B, CDKN1B, ITSN1, ARID4B, NIPA2, PHB1, RPL26P30, NIF3L1, SWAP70, MRPL17, SNRPB, NUP107, POLR2K, PCMT1, DDX18,
FCER2, CYTIP, ADAM17, MTHFS, DIMT1, TGIF2, RPA2, NSMAF, API5, MED6, KYAT3, RAD17, PWP1, HS3ST1, PPP1R2, RABGEF1, KRR1, PSMG2, SUCLG1, PUS3, ZNF274, TOMM70, THBS2, SELL, DDX19A,
HDAC3, UBE2V1, EPS15, ADORA3, COL1A1, MRPL9, REL, RNF5P1, TDP1, FDFT1, CCL21, CLCC1, ITGA7, NDUFV2, CNPY2, SMURF2, SP110, IPO7, HMG20A, UBE2N, KIFAP3, LAS1L, PPP2R2A, SEL1L3, TRAPPC8,
FBXL12, BUB3, RAPGEF2, STAP1, YME1L1, GTF2B, UBA2, PABPC4, DNAJB1, GDPD5, MRPS27, RNGTT, COPS8, POGK, LRIF1, ALG8, CAPRIN1, OLFML3, TPST1, RAD21, GRPEL1, DNAJC4, TMX4, LRP1, NDUFA9,
RPF1, THOC7, FN3KRP, MAP3K5, CLIC3, ARIH1, USP14, BCL11A, MAL, LRRC32, KLK8, PCDHGC5, STRADA, SDHD, ANP32A, ZNF207, MRPS10, PPP2R5C, ATP5MJ, ZNF430, FASTKD5, CALM1, EBAG9, FIP1L1, GORASP2,
RASSF2, RNASEH1, OSBPL9, CCR7, WAC, SCAF11, NGLY1, CLPX, HNRNPR, SRSF7, SLC25A32, HDAC1, CDKN1C, SUB1, SACM1L, STRAP, PRPS1, RFC4, INTS12, BLNK, MRPS30, ZNF12, PLPBP, TANK, TRIM27,
EXOSC7, PDCD4, MIER2, ENOPH1, PSMD6, ZBTB14, VWF, YWHAB, NEDD9, POLR2E, ASGR2, PTER, CCR6, VAV3, THBS1, CDK17, MICU2, RAB8A, FNTA, MYC, HDAC2, TTC4, FCHSD2, AK1, STK17B,
EIF2B4, SF3A3, PSMA2, FBXO16, RMC1, NUP88, EIF3M, SH3GLB1, LANCL1, CD69, LSM14A, ETFA, KAT8, COPS4, IARS2, DARS1, KPNA2, VAMP7, ISG20, COL4A1, PPP1R8, LMOD1, CFAP298, COL11A1, QRICH1,
SRP54, SNRPA1, TRA2B, LRRC47, FUCA1, MCFD2, CTDSPL, GIMAP4, LIPT1, STN1, PSMD7, CLN5, RPS6KA5, PSMB3, TRPV3, EMC8, NFATC4, THUMPD1, CAMKK1, NOLC1, SSB, ZNF706, METAP2, MEMO1, HHEX,
NUP50, UBXN4, SRP19, HNRNPF, STK24, ST6GAL1, GTF2A2, MIS12, DKC1, CCDC51, UIMC1, MYG1, MKI67, H2AZ1, RBM8A, TMBIM4, URI1, HSPA9, CSNK1A1, RHOH, A2M, PPA2, AAR2, MATR3, XRCC5,
MTERF3, SNURF, NBL1, CNBP, MYO10, GTF2E1, HAT1, TXN, MLH1, CTBS, COG2, SET, PRKRA, ISG20L2, NDUFS1, FN1, RBBP4, RGS19, TAF9, PRPSAP2, INTS7, NAA38, MRPL3, LIN7C, SRSF10,
SNRPD1, CUL1, PELI1, SLC25A12, PTPRC, SPIB, KPNB1, PRKD3, SUN1, ING3, DPM1, SSBP2, PAICS, C4orf33, ATP6V1G1, ID2, TMEM97, ZNF24, YWHAZ, MRPS31, NOP56, SINHCAF, CAMKK2, EDNRA, LAMTOR3,
GPS2, HIRIP3, MRPS11, UMPS, CD34, TNS1, NDUFB7, TCL1A, MCUR1, ATP5F1C, ANAPC13, DHPS, PITPNA, POP5, CCDC28A, CD83, RTF1, GTF3C2, DGUOK, TBC1D16, GOLT1B, CD24P4, CCNH, ZC3H15, DHX15,
PPIH, CYB5B, CIB2, TOR1AIP1, LPXN, ITGB5, CNOT8, TRIT1, UBE2B, PCBP1, PROM2, TRAPPC2, PSMA4, LUC7L2, ZNF200, CTBP1, IRAG2, RAD1, CCDC27, PPM1A, PPP1R11, BANK1, RAE1, COL5A1, NDUFAF4,
ANXA7, HMGN4, PUM2, PRPF18, MRM3, ASTE1, PSMF1, PRPF4, ATF3, BET1, PCBP2, MBD4, AGA, RIOK2, MAPK1IP1L, AKIRIN1, PIAS1, AEBP1, HRH1, RBM12, PDE4B, MAP2K6, MOAP1, AMD1, WDR82,
SAP30BP, RIOX2, CDR2, NR1H2, ORC3, CEPT1, CXCR4, COL4A2, VRK3, MIR22HG, NDUFAF1, WBP2NL, IARS1, MIOS, STAG2, NIPSNAP1, RRN3, HINFP, DPP8, UBR7, IDUA, CHTOP, LY6S-AS1, SRP72, TRIM5,
NUBP1, NOP16, PSMA3, SMARCE1, NAV3, RASIP1, WBP11, EIF2S1, NSL1, ACTL6A, TTC27, COL18A1, SLC16A11, PEX3, UBE2G1, IKZF1, UBE2D2, PPIE, MRPL39, ERGIC2, LSM3, COX7C, CD200, EIF2D, MCL1,
PEX11B, GRK6, RBM22, MAGOH, PPP1CB, ZNF146, YTHDF2, PCDH12, RBX1, UBE2D3, TAB2, CASP8, UQCRC2, RCN2, MALT1, MGAT2, RNF34, ALKBH1, OSER1, RUBCNL, VPS26C, NT5C2, DENND2D, NDUFS4, HSPG2
